# geranyl diphosphate biosynthesis

Organism: Saccharomyces cerevisiae
Source: YeastCyc, ConsensusPathDB

Genes (1):
- ERG20 (bifunctional (2E,6E)-farnesyl diphosphate synthase/dimethylallyltranstransferase)
